# AASS

Organism: Homo sapiens
Source: miEAA, NPInter mature

microRNAs (18):
hsa-miR-23b-3p, hsa-miR-2116-3p, hsa-miR-499a-3p, hsa-miR-23a-3p, hsa-miR-152-3p, hsa-miR-4274, hsa-miR-148a-3p, hsa-miR-374b-3p, hsa-miR-497-3p, hsa-miR-942-5p, hsa-miR-337-3p, hsa-miR-3157-5p, hsa-miR-150-3p, hsa-miR-148b-3p, hsa-miR-548b-3p, hsa-miR-623, hsa-miR-125b-2-3p, hsa-miR-15b-3p
